Organism: Saccharomyces cerevisiae S288C
Source: Saccharomyces Genome Database phenotype annotations

Genes whose perturbation gives this phenotype (42):
- MTM1 (Mtm1p): null, systematic mutation set, cysteine supplementation (500 mg/L) PMID:25517415
- ERG24 (delta(14)-sterol reductase): null, systematic mutation set, cysteine supplementation (500 mg/L) PMID:25517415
- MRPL4 (mitochondrial 54S ribosomal protein uL29m MRPL4): null, systematic mutation set, cysteine supplementation (500 mg/L) PMID:25517415
- YLR225C (uncharacterized protein): null, systematic mutation set, cysteine supplementation (500 mg/L) PMID:25517415
- RTF1 (RNA polymerase-associated protein): null, systematic mutation set, cysteine supplementation (500 mg/L) PMID:25517415
- PFK27 (6-phosphofructo-2-kinase): null, systematic mutation set, cysteine supplementation (500 mg/L) PMID:25517415
- MRPL20 (mitochondrial 54S ribosomal protein mL58 MRPL20): null, systematic mutation set, cysteine supplementation (500 mg/L) PMID:25517415
- MRS3 (Fe(2+) transporter): null, systematic mutation set, cysteine supplementation (500 mg/L) PMID:25517415
- CIK1 (Cik1p): null, systematic mutation set, cysteine supplementation (500 mg/L) PMID:25517415
- ACF2 (endo-1,3(4)-beta-glucanase): null, systematic mutation set, cysteine supplementation (500 mg/L) PMID:25517415
- IMG2 (mitochondrial 54S ribosomal protein mL49 IMG2): null, systematic mutation set, cysteine supplementation (500 mg/L) PMID:25517415
- PET100 (Pet100p): null, systematic mutation set, cysteine supplementation (500 mg/L) PMID:25517415
- YOR139C: null, systematic mutation set, cysteine supplementation (500 mg/L) PMID:25517415
- MRPS35 (mitochondrial 37S ribosomal protein mS45 MRPS35): null, systematic mutation set, cysteine supplementation (500 mg/L) PMID:25517415
- TDA3 (Tda3p): null, systematic mutation set, cysteine supplementation (500 mg/L) PMID:25517415
- BOL2 (Bol2p): null, systematic mutation set, cysteine supplementation (500 mg/L) PMID:25517415
- HMI1 (ATP-dependent 3'-5' DNA helicase): null, systematic mutation set, cysteine supplementation (500 mg/L) PMID:25517415
- HAP4 (transcription factor HAP4): null, systematic mutation set, cysteine supplementation (500 mg/L) PMID:25517415
- GLO1 (lactoylglutathione lyase GLO1): null, homozygous diploid, hydrogen sulfide production > 1000 ppm; hydrogen sulfide detection columns had 1000-ppm limit that w PMID:27935278
- STE11 (mitogen-activated protein kinase kinase kinase STE11): null, systematic mutation set, cysteine supplementation (500 mg/L) PMID:25517415
- RIM101 (alkaline-responsive transcriptional regulator RIM101): null, systematic mutation set, cysteine supplementation (500 mg/L) PMID:25517415
- FMP10 (Fmp10p): null, systematic mutation set, cysteine supplementation (500 mg/L) PMID:25517415
- COQ9 (ubiquinone biosynthesis protein COQ9): null, systematic mutation set, cysteine supplementation (500 mg/L) PMID:25517415
- MRPL10 (mitochondrial 54S ribosomal protein uL15m MRPL10): null, systematic mutation set, cysteine supplementation (500 mg/L) PMID:25517415
- BUG1 (Bug1p): null, systematic mutation set, cysteine supplementation (500 mg/L) PMID:25517415
- VID24 (glucose-induced degradation complex subunit VID24): null, systematic mutation set, cysteine supplementation (500 mg/L) PMID:25517415
- IWR1 (Iwr1p): null, systematic mutation set, cysteine supplementation (500 mg/L) PMID:25517415
- OCT1 (metalloendopeptidase): null, systematic mutation set, cysteine supplementation (500 mg/L) PMID:25517415
- SOH1 (mediator complex subunit SOH1): null, systematic mutation set, cysteine supplementation (500 mg/L) PMID:25517415
- FRA1 (aminopeptidase P): null, systematic mutation set, cysteine supplementation (500 mg/L) PMID:25517415
- PHO3 (acid phosphatase PHO3): null, systematic mutation set, cysteine supplementation (500 mg/L) PMID:25517415
- BNR1 (formin BNR1): null, systematic mutation set, cysteine supplementation (500 mg/L) PMID:25517415
- ISU1 (iron-binding protein ISU1): null, systematic mutation set, cysteine supplementation (500 mg/L) PMID:25517415
- LPX1 (triglyceride lipase): null, systematic mutation set, cysteine supplementation (500 mg/L) PMID:25517415
- YBR206W: null, systematic mutation set, cysteine supplementation (500 mg/L) PMID:25517415
- MET17 (bifunctional cysteine synthase/O-acetylhomoserine aminocarboxypropyltransferase MET17): null, homozygous diploid, hydrogen sulfide production > 1000 ppm; hydrogen sulfide detection columns had 1000-ppm limit that w PMID:27935278
- BDF1 (chromatin-binding protein BDF1): null, systematic mutation set, cysteine supplementation (500 mg/L) PMID:25517415
- RBD2 (putative rhomboid protease RBD2): null, systematic mutation set, cysteine supplementation (500 mg/L) PMID:25517415
- ISA1 (Fe-binding Fe/S cluster assembly protein ISA1): null, systematic mutation set, cysteine supplementation (500 mg/L) PMID:25517415
- RGS2 (GTPase-activating protein RGS2): null, systematic mutation set, cysteine supplementation (500 mg/L) PMID:25517415
- RML2 (mitochondrial 54S ribosomal protein uL2m RML2): null, systematic mutation set, cysteine supplementation (500 mg/L) PMID:25517415
- MET2 (homoserine O-acetyltransferase): null, homozygous diploid, hydrogen sulfide production > 1000 ppm; hydrogen sulfide detection columns had 1000-ppm limit that w PMID:27935278

Phenotype: chemical compound accumulation: increased (hydrogen sulfide)
Parent terms: is a chemical compound accumulation: increased
